Pathway: Statin pathway
Species: Rattus norvegicus
Database: Wikipathways, Enrichment Map gene sets
Identifier: WP145

Genes (11):
- Apoc1 (apolipoprotein C1)
- Lpl (lipoprotein lipase)
- Lcat (lecithin cholesterol acyltransferase)
- Cyp7a1 (cytochrome P450 family 7 subfamily A member 1)
- Apoe (apolipoprotein E)
- Abca1 (ATP binding cassette subfamily A member 1)
- Soat1 (sterol O-acyltransferase 1)
- Pltp (phospholipid transfer protein)
- Hmgcr (3-hydroxy-3-methylglutaryl-CoA reductase)
- Mttp (microsomal triglyceride transfer protein)
- Scarb1 (scavenger receptor class B, member 1)
